Curated Gene Ontology annotations of one organism
Evidence codes: EXP inferred from experiment; IDA direct assay; IMP mutant phenotype; TAS traceable author statement

PAMP receptor decoy activity (molecular function, GO:0140320)
- AVR4 (Race-specific elicitor A4): enables, EXP (has input chitin; part of effector-mediated suppression of host innate immune response) PMID:30148881

chitin binding (molecular function, GO:0008061)
- AVR4: enables, IDA PMID:30148881

extracellular region (cellular component, GO:0005576)
- hcf-1 (Class I hydrophobin 1): located in, EXP PMID:15121084; located in, EXP PMID:9249071
- hcf-6 (Class II hydrophobin 6): located in, EXP PMID:18958901; located in, EXP PMID:15121084
- ECP6 (Secreted LysM effector ECP6): located in, EXP PMID:18452583

effector-mediated activation of plant hypersensitive response by symbiont (biological process, GO:0080185)
- CLAFUR5_00004 (Ecp2 effector protein-like domain-containing protein): involved in, EXP PMID:10998185
- AVR4: involved in, EXP PMID:10998185; involved in, EXP PMID:16167771
- CLAFUR5_13431 (Ecp1): involved in, EXP PMID:10998185
- CLAFUR5_12448 (Avr2): involved in, EXP PMID:32879321
- ecp4 (Extracellular protein 4): involved in, EXP PMID:10998185
- ecp5 (Extracellular protein 5): involved in, EXP PMID:10998185
- AVR9 (Race-specific elicitor A9): involved in, EXP PMID:10998185; involved in, EXP PMID:16167771

effector-mediated perturbation of host innate immune response by symbiont (biological process, GO:0140404)
- AVR4: involved in, EXP PMID:11517316; involved in, EXP PMID:9437864; involved in, TAS PMID:25902074
- CLAFUR5_12448: involved in, TAS PMID:25902074
- AVR9: involved in, EXP PMID:11517316; involved in, TAS PMID:25902074
- avr4E (Mutant Avr4E): involved in, EXP PMID:15469522
- Avr5: involved in, TAS PMID:25902074

effector-mediated suppression of host innate immune response (biological process, GO:0140403)
- AVR4: involved in, IMP PMID:30148881

Organism: Fulvia fulva
